detection of light stimulus
Mus musculus, miEAA, miRPathDB GO Biological process mature

microRNAs (9):
mmu-miR-34b-3p mmu-miR-3079-5p mmu-miR-1224-5p mmu-miR-130b-3p mmu-miR-1191b-3p mmu-miR-301a-3p mmu-miR-130a-3p mmu-miR-7650-3p mmu-miR-466f-5p
